protein transport within lipid bilayer (GO:0032594)
Rattus norvegicus, miEAA, GO Annotations indirect mature

microRNAs (2):
rno-miR-124-3p rno-miR-29b-3p
